Organism: Caenorhabditis elegans
Source: WormEnrichr library Anatomic Associations WormBase 2018
Set type: genes associated with an anatomical structure

Genes (136):
ace-2, ace-3, ace-4, angl-1, avr-15, bnc-1, C15C8.4, cam-1, ced-10, ceh-14, ceh-17, cfi-1, che-7, cho-1, clk-2, cog-1, coq-8, cwn-1, daf-1, daf-28, dbl-1, ddr-1, del-1, dgn-1, dkf-1,
dop-2, dop-5, eat-4, efn-2, egl-5, exp-1, F56A8.3, flp-12, flp-18, flp-5, flp-6, flp-7, fmi-1, gcy-1, gcy-14, gcy-2, gcy-3, glr-4, gly-2, gpa-2, grl-6, hasp-1, hlh-29, homt-1, hst-3.1,
ida-1, igcm-2, ins-26, ins-3, ins-4, ins-5, ins-6, inx-10, inx-17, inx-18, inx-3, inx-7, itr-1, jmjd-3.1, kal-1, kvs-1, kvs-4, lev-8, lgc-35, lim-6, lin-11, lin-29, lite-1, mab-5, mbr-1,
mec-1, mig-1, mig-13, nhr-22, nhr-67, nlp-14, nlp-7, npr-1, npr-17, ntc-1, oig-3, pag-3, paqr-2, pdf-1, pdf-2, pha-4, pin-2, plr-1, plx-1, pnc-1, ptl-1, pxf-1, rig-3, riok-1, seb-3,
ser-1, ser-2, set-2, snf-11, sng-1, sqr-1, sra-11, sra-36, srab-12, srab-4, syg-2, unc-103, unc-17, unc-25, unc-3, unc-30, unc-42, unc-46, unc-47, unc-53, unc-55, unc-6, unc-7, unc-8, unc-9,
vab-15, wdr-5.1, wrk-1, xrn-2, zig-1, zig-2, zig-3, zig-4, zig-5, zig-8, ZK792.1

Gene set: preanal ganglion neuron(WBbt:0005447)
